PMC10290283-biol-2022-0622-sm3.pdf-341-EGR2 EGR2
Homo sapiens, Enrichr library Rummagene transcription factors

Study: PMC10290283
Set type: gene sets mined from supplementary tables of open-access papers
Resource: https://rummagene.com/

Genes (45):
- KRT72 (keratin 72)
- PPFIA4 (PPFI scaffold protein A4)
- CXXC1 (CXXC finger protein 1)
- IFIT1B (interferon induced protein with tetratricopeptide repeats 1B)
- SOFU1 (sperm-oocyte fusion factor 1)
- EMC1 (ER membrane protein complex subunit 1)
- AKT3 (AKT serine/threonine kinase 3)
- RNASE10 (ribonuclease A family member 10 (inactive))
- UBXN6 (UBX domain protein 6)
- PLEKHO1 (pleckstrin homology domain containing O1)
- RAB40B (RAB40B, member RAS oncogene family)
- CEP295 (centrosomal protein 295)
- KLK4 (kallikrein related peptidase 4)
- RAB40AL (RAB40A like)
- GART (phosphoribosylglycinamide formyltransferase, phosphoribosylglycinamide synthetase, phosphoribosylaminoimidazole synthetase)
- SMPX (small muscle protein X-linked)
- UBASH3A (ubiquitin associated and SH3 domain containing A)
- MADD (MAP kinase activating death domain)
- RAB40A (RAB40A, member RAS oncogene family)
- RBM15 (RNA binding motif protein 15)
- MCUR1 (mitochondrial calcium uniporter regulator 1)
- OR7A10 (olfactory receptor family 7 subfamily A member 10)
- CCDC152 (coiled-coil domain containing 152)
- TBC1D15 (TBC1 domain family member 15)
- CARS2 (cysteinyl-tRNA synthetase 2, mitochondrial)
- MITD1 (microtubule interacting and trafficking domain containing 1)
- YY1AP1 (YY1 associated protein 1)
- TCEAL9 (transcription elongation factor A like 9)
- SLC33A1 (solute carrier family 33 member 1)
- IFIT1 (interferon induced protein with tetratricopeptide repeats 1)
- AHNAK2 (AHNAK nucleoprotein 2)
- ZNF526 (zinc finger protein 526)
- NAF1 (nuclear assembly factor 1 ribonucleoprotein)
- EPPK1 (epiplakin 1)
- PPP3R2 (protein phosphatase 3 regulatory subunit B, beta)
- POLM (DNA polymerase mu)
- NEO1 (neogenin 1)
- GON4L (gon-4 like)
- FNDC8 (fibronectin type III domain containing 8)
- GLTPD2 (glycolipid transfer protein domain containing 2)
- OR7A17 (olfactory receptor family 7 subfamily A member 17)
- DDI1 (DDI proteasomal shuttling factor 1)
- FICD (FIC domain protein adenylyltransferase)
- RASA2 (RAS p21 protein activator 2)
- CCDC51 (coiled-coil domain containing 51)
